Gene set: Lung-lung ciliated cell
Species: Homo sapiens
Database: Harmonizome dataset Tabula Sapiens Gene-Cell Associations
Description: lung ciliated cell from lung associated with CL_1000271 (Tabula Sapiens)
Set type: cell type
Association: gene-cell type associations by differential expression of gene across cell types
Measurement: gene expression by RNA-seq

Genes (100):
NEK5, CDHR3, ZMYND10, CFAP54, CFAP53, DRC12, PRR29, CCDC17, ROPN1L, TPPP3, CFAP70, CFAP45, TTLL10, KCNRG, SPAG8, UBXN10, CCDC78, MYCBPAP, NEK10, RSPH9, RIBC1, LRRC46, DCDC2B, DLEC1, DNAH6,
SAXO2, ECT2L, DYNLRB2, RSPH4A, DNAAF1, CFAP184, RSPH1, DNAH11, DRC2, CFAP74, EFCAB10, LRRC74B, DNAH10, MNS1, LRRIQ1, FBXO15, KIF19, TTLL9, CFAP57, LRRC23, SAXO4, FAM227A, CIMAP3, DRC10, OMG,
CFAP43, TMEM232, DNAH7, PACRG, MEIG1, TSNAXIP1, TMEM231, FOXJ1, VWA3B, FHAD1, CATIP, ENKUR, AGBL2, CFAP263, PPIL6, CFAP58, RIBC2, HYDIN, NHLRC4, CCDC146, TTC21A, SPEF2, SPAG17, CCDC170, EFHC1,
MDH1B, LRTOMT, WDR93, SPA17, TEKT2, CIMIP2B, CCDC40, PRMT8, TTC16, CFAP126, DNAH12, SPEF1, AK7, CCDC39, DNAH5, DNAH9, MORN5, EFCAB12, IQUB, MAPK15, CCDC30, EFHC2, STMND1, SPAG6, DRC9
